CIT
Homo sapiens, Harmonizome dataset KEA Substrates of Kinases

citron rho-interacting serine/threonine kinase. This gene encodes a serine/threonine-protein kinase that functions in cell division. Together with the kinesin KIF14, this protein localizes to the central spindle and midbody, and functions to promote efficient cytokinesis. This protein is involved in central nervous system development. Polymorphisms in this gene are associated with bipolar disorder and risk for schizophrenia. Alternative splicing results in multiple transcript variants. [provided by RefSeq, Aug 2011] (NCBI Entrez Gene Database, 11113)

Link: http://www.ncbi.nlm.nih.gov/gene/11113
Set type: kinase
Association: substrate-kinase associations from low-throughput or high-throughput phosphoproteomics data
Measurement: association by data aggregation

Genes (2):
- MYL9 (myosin light chain 9)
- ARHGAP1 (Rho GTPase activating protein 1)
